Organism: Mus musculus
Source: miEAA, NPInter mature

microRNAs (17):
- mmu-miR-721
- mmu-miR-301a-3p
- mmu-miR-329-3p
- mmu-miR-18b-5p
- mmu-miR-6389
- mmu-miR-302b-3p
- mmu-miR-6382
- mmu-miR-295-3p
- mmu-miR-362-5p
- mmu-miR-20b-5p
- mmu-miR-294-3p
- mmu-miR-130b-3p
- mmu-miR-291a-3p
- mmu-miR-301b-3p
- mmu-miR-6341
- mmu-miR-302d-3p
- mmu-miR-18a-5p

microRNA set: NONMMUG042092
